GO term: somitogenesis
Species: Canis lupus familiaris
Database: Gene Ontology annotations
Description: The formation of mesodermal clusters that are arranged segmentally along the anterior posterior axis of an embryo.
Identifier: GO:0001756
Synonyms: formation of mesodermal clusters
Parent terms: is a anterior/posterior pattern specification; is a segmentation; is a anatomical structure formation involved in morphogenesis; part of chordate embryonic development; part of somite development
Child terms with annotated genes: somite specification (1); somite rostral/caudal axis specification (2)
Aspect: biological process
Evidence codes: IBA biological aspect of ancestor; IEA electronic annotation

Genes annotated directly (1):
- TBXT (T-box transcription factor T): involved in, IEA; IBA

Genes annotated directly: involved in, IEA (7):
CRB2, FOXB1, FOXC2, NKX3-1, SEMA3C, TAF10, TBX18

Further genes annotated to more specific terms (3):
- MESP2 (mesoderm posterior bHLH transcription factor 2)
- COBL (cordon-bleu WH2 repeat protein)
- MESP1 (mesoderm posterior bHLH transcription factor 1)
